Organism: Homo sapiens
Source: Harmonizome
Disease-gene interactions from manually curated literature

Hydrolethalus syndrome: KIF7
  An autosomal recessive disease characterized by mulitple fetal developmental defects including polydactyly and central nervous system malformations that results from a single amino acid mutation of D211G of the HYLS1 gene which plays a central role in cilia formation. (Human Disease Ontology, DOID_0050779)
Cardiomyopathy, Familial Restrictive, 3: TNNT2
Erythrocytosis, Familial, 4: EPAS1
3b-Hydroxysteroid Dehydrogenase Deficiency: HSD3B2
MASP2 Deficiency: MASP2
Cone-Rod Dystrophy 7: RIMS1
Arrhythmogenic Right Ventricular Dysplasia, Familial, 8: DSP
Rippling muscle disease, 1: CAV3, RMD1
Charcot-Marie-Tooth Disease, Dominant Intermediate A: GBF1
Spastic paraplegia 25, autosomal recessive: SPG25
Primary Ovarian Insufficiency, Fragile X-Associated: FMR1
Granulomatous Disease, Chronic, Autosomal Recessive, Cytochrome B-Positive, Type I: NCF1
Glycogen Storage Disease 0, Muscle: GYS1
Thyroid Carcinoma, Papillary, With Papillary Renal Neoplasia: PTCPRN
Beta-Ureidopropionase Deficiency: UPB1
  Beta-ureidopropionase deficiency is a very rare pyrimidine metabolism disorder described in fewer than 10 patients to date with an extremely wide clinical picture ranging from asymptomatic cases to neurological (epilepsy, autism) and developmental disorders (urogenital, colorectal). (Orphanet Rare Disease Ontology, Orphanet_65287)
Hypertension, Diastolic, Resistance to: KCNMB1
Basal Laminar Drusen: CFH
  OMIM mapping confirmed by DO. [SN]. (Human Disease Ontology, DOID_2569)
MENTAL RETARDATION WITH LANGUAGE IMPAIRMENT AND WITH OR WITHOUT AUTISTIC FEATURES: FOXP1
Lymphedema distichiasis syndrome: FOXC2
Deafness, Autosomal Recessive 39: HGF
COMPLEMENT COMPONENT 8 DEFICIENCY, TYPE I: C8A
46, XY Disorders of Sex Development: NR5A1, LHCGR, CYP11A1
Disease Susceptibility: TSPAN12, MT-ND6, GSTM1, TRPC6, CSF3
MELANOMA, CUTANEOUS MALIGNANT, SUSCEPTIBILITY TO, 4: CMM4
Diamond-Blackfan Anemia 8: RPS7
Thrombocytopenia Paris-Trousseau type: TCPT
Alveolar capillary dysplasia: FOXF1, STRA6, CPS1
Glycogen Storage Disease Type I: G6PC1
  A glycogen storage disease that has_material_basis_in deficiency of the glucose-6-phosphatase enzyme which impairs the ability of the liver to produce free glucose from glycogen and from gluconeogenesis and is characterized by accumulation of glycogen and fat in the liver and kidneys, resulting in hepatomegaly and renomegaly. (Human Disease Ontology, DOID_2749)
Mandibular Diseases: MMP2, ZMPSTE24
Branchiootic Syndrome 3: SIX1

Collection: CTD Gene-Disease Associations
